Gene list: Modoc virus non-structural protein 1
Species: Homo sapiens
Database: Enrichr library Virus-Host PPI P-HIPSTer 2020
Set type: human proteins that interact, or are predicted to interact, with a virus or viral protein
Resource: http://phipster.org/

Genes (12):
- CDK2 (cyclin dependent kinase 2)
- CSNK2A1 (casein kinase 2 alpha 1)
- ESR1 (estrogen receptor 1)
- GRB2 (growth factor receptor bound protein 2)
- SFN (stratifin)
- STAT3 (signal transducer and activator of transcription 3)
- YWHAB (tyrosine 3-monooxygenase/tryptophan 5-monooxygenase activation protein beta)
- YWHAE (tyrosine 3-monooxygenase/tryptophan 5-monooxygenase activation protein epsilon)
- YWHAG (tyrosine 3-monooxygenase/tryptophan 5-monooxygenase activation protein gamma)
- YWHAH (tyrosine 3-monooxygenase/tryptophan 5-monooxygenase activation protein eta)
- YWHAQ (tyrosine 3-monooxygenase/tryptophan 5-monooxygenase activation protein theta)
- YWHAZ (tyrosine 3-monooxygenase/tryptophan 5-monooxygenase activation protein zeta)
